propionate-CoA ligase activity
Rattus norvegicus, Gene Ontology annotations

Catalysis of the reaction: ATP + propanoate + CoA = AMP + diphosphate + propanoyl-CoA.

Identifier: GO:0050218
Parent terms: is a short-chain fatty acid-CoA ligase activity
Aspect: molecular function
Evidence codes: IBA biological aspect of ancestor; IDA direct assay; IEA electronic annotation; ISO sequence orthology; ISS sequence or structural similarity

Genes annotated directly (4):
- Acss2 (acyl-CoA synthetase short-chain family member 2): enables, IEA; ISO
- Acsm3 (acyl-CoA synthetase medium-chain family member 3): enables, IEA; ISS; ISO
- Acss3 (acyl-CoA synthetase short-chain family member 3): enables, IDA PMID:28003429; IEA; IBA; ISO
- Acss1 (acyl-CoA synthetase short-chain family member 1): enables, IEA; ISO
